Organism: Homo sapiens
Source: miEAA, GO Annotations indirect mature

microRNAs (141):
- hsa-let-7b-5p
- hsa-miR-1-3p
- hsa-miR-103a-3p
- hsa-miR-107
- hsa-miR-10a-5p
- hsa-miR-10b-5p
- hsa-miR-1178-5p
- hsa-miR-1207-5p
- hsa-miR-1245b-3p
- hsa-miR-1250-3p
- hsa-miR-125a-3p
- hsa-miR-1273h-5p
- hsa-miR-1276
- hsa-miR-1281
- hsa-miR-1289
- hsa-miR-130b-5p
- hsa-miR-142-3p
- hsa-miR-147a
- hsa-miR-149-3p
- hsa-miR-149-5p
- hsa-miR-150-5p
- hsa-miR-153-5p
- hsa-miR-155-5p
- hsa-miR-15a-5p
- hsa-miR-15b-5p
- hsa-miR-16-5p
- hsa-miR-186-3p
- hsa-miR-186-5p
- hsa-miR-1910-3p
- hsa-miR-195-5p
- hsa-miR-198
- hsa-miR-19a-3p
- hsa-miR-19b-3p
- hsa-miR-205-5p
- hsa-miR-2113
- hsa-miR-2116-3p
- hsa-miR-29b-2-5p
- hsa-miR-30a-3p
- hsa-miR-30b-3p
- hsa-miR-30c-1-3p
- hsa-miR-30c-2-3p
- hsa-miR-30d-3p
- hsa-miR-30e-3p
- hsa-miR-31-5p
- hsa-miR-3128
- hsa-miR-3156-3p
- hsa-miR-3183
- hsa-miR-32-3p
- hsa-miR-32-5p
- hsa-miR-324-5p
- hsa-miR-330-3p
- hsa-miR-335-3p
- hsa-miR-335-5p
- hsa-miR-339-5p
- hsa-miR-33a-5p
- hsa-miR-33b-5p
- hsa-miR-34b-3p
- hsa-miR-3529-3p
- hsa-miR-3620-3p
- hsa-miR-3657
- hsa-miR-3665
- hsa-miR-3689a-3p
- hsa-miR-3689b-3p
- hsa-miR-3689c
- hsa-miR-3714
- hsa-miR-3911
- hsa-miR-3942-3p
- hsa-miR-424-5p
- hsa-miR-4267
- hsa-miR-4301
- hsa-miR-4310
- hsa-miR-4311
- hsa-miR-4425
- hsa-miR-4464
- hsa-miR-4524b-3p
- hsa-miR-4669
- hsa-miR-4691-5p
- hsa-miR-4699-3p
- hsa-miR-4707-3p
- hsa-miR-4713-5p
- hsa-miR-4720-5p
- hsa-miR-4723-3p
- hsa-miR-4728-5p
- hsa-miR-4729
- hsa-miR-4736
- hsa-miR-4748
- hsa-miR-4749-3p
- hsa-miR-4763-3p
- hsa-miR-4773
- hsa-miR-483-3p
- hsa-miR-497-5p
- hsa-miR-5002-5p
- hsa-miR-5087
- hsa-miR-5100
- hsa-miR-516a-3p
- hsa-miR-516b-3p
- hsa-miR-5193
- hsa-miR-532-3p
- hsa-miR-5591-3p
- hsa-miR-5696
- hsa-miR-574-5p
- hsa-miR-579-3p
- hsa-miR-583
- hsa-miR-586
- hsa-miR-598-3p
- hsa-miR-615-3p
- hsa-miR-644a
- hsa-miR-648
- hsa-miR-6511a-5p
- hsa-miR-659-3p
- hsa-miR-660-3p
- hsa-miR-660-5p
- hsa-miR-664b-3p
- hsa-miR-6748-3p
- hsa-miR-6749-3p
- hsa-miR-6769a-3p
- hsa-miR-6769b-3p
- hsa-miR-6779-5p
- hsa-miR-6780a-5p
- hsa-miR-6785-5p
- hsa-miR-6787-3p
- hsa-miR-6788-5p
- hsa-miR-6792-3p
- hsa-miR-6793-3p
- hsa-miR-6799-5p
- hsa-miR-6809-5p
- hsa-miR-6838-5p
- hsa-miR-6865-3p
- hsa-miR-6867-5p
- hsa-miR-6883-5p
- hsa-miR-6892-3p
- hsa-miR-7106-5p
- hsa-miR-7110-3p
- hsa-miR-7111-3p
- hsa-miR-7150
- hsa-miR-7152-3p
- hsa-miR-7157-5p
- hsa-miR-7162-5p
- hsa-miR-8066
- hsa-miR-887-5p
- hsa-miR-92a-1-5p

microRNA set: negative regulation of dendrite morphogenesis (GO:0050774)
